# channel activity

Organism: Saccharomyces cerevisiae S288C
Source: Gene Ontology annotations
Aspect: molecular function
Evidence codes: IEA electronic annotation

Enables the energy-independent facilitated diffusion of a solute through a transmembrane aqueous pore or channel. Stereospecificity is not exhibited but this transport may be specific for a particular molecular species or class of molecules.

Genes annotated directly: enables, IEA (4):
AQY1 AQY3 FPS1 YLL053C

Further genes annotated to more specific terms (42):
ADY2, AMF1, AQY2, ATO2, ATO3, ATP1, ATP14, ATP15, ATP16, ATP17, ATP18, ATP19, ATP2, ATP20, ATP3, ATP4, ATP5, ATP6, ATP7, ATP8, AYR1, BXI1, CCH1, CSC1, CSG2,
GEF1, MEP1, MEP2, MEP3, MEX67, MID1, MIM1, OLI1, PHM7, POR1, POR2, RSN1, SPO75, TIM11, TOK1, YCR023C, YVC1

Identifier: GO:0015267
Synonyms: channel/pore class transporter activity; nonselective channel activity
Parent terms: is a passive transmembrane transporter activity
Child terms with annotated genes: monoatomic ion channel activity (31); ammonium channel activity (7); water channel activity (5); glycerol channel activity (2); wide pore channel activity (1); gated channel activity (14); narrow pore channel activity (1)
